Organism: Homo sapiens
Source: DoRothEA, low-confidence levels D and E
Confidence scale: A (highest, curated) to E (lowest, predicted from motifs or co-expression)

Confidence E, positive mode of regulation (360):
ZNF224, ZNF785, LIPT1, TRMT13, ZBTB26, BTN3A3, ZNF501, AMZ2, PCMTD1, PARP16, FNTA, ARL10, ZKSCAN4, DTX3, KCTD7, SMO, TAF1A, FUZ, ZNF32, KIAA0753, ZNF615, SMARCAL1, CRIPT, ZNF140, MKS1,
NUDT17, NPIPA1, DEMA1, ZNF133, ZNF214, USP40, BEND5, TRAF1, NEK1, GOPC, INTS8, CPOX, PTCD2, ZRSR2, ZNF471, ANAPC4, ZSCAN9, ATP6AP1L, CDC16, ZNF260, IFIT1, ZMYM1, ZNF561, ABHD10, ZNF470,
DET1, GAB1, DZIP3, GALT, CEP89, TRA2A, MPHOSPH8, GIN1, TMEM8B, ZNF132, WDR5B, CEP97, MEX3B, ZBED5, METTL25, CDKL3, ZNF302, FIGNL1, TUBD1, PLD6, C3orf18, ZBED8L, HEMK1, TMEM243, PCMTD2,
ZMAT1, ZC2HC1A, ZNF626, ZSCAN30, NVL, PATZ1, ZNF571, ETFBKMT, FAHD2B, ZNF665, CEP162, MLH3, SMIM7, KMT5B, KPNA5, ZNF362, HIKESHI, HELQ, AAAS, CUBN, AP4B1, SETDB2, ZFP2, RCBTB2, HEATR6,
DUSP19, CCDC121, ANKRD46, PEX12, ZNF444, TMEM42, HEXIM2, LMAN2L, C19orf44, IFT172, ING4, LRRC37B, ZNF610, GABPB2, BCAS4, KLHL22, SLC27A1, ZNF84, TDRP, SPEF2, ANKMY2, ZNF780A, CARD8, CRBN, DORIP1,
ZNF616, RBM4B, C9orf85, INVS, ZNF250, CEP43, ZNF816, ZNF285, ZNF443, ZNF420, DCP1B, ZNF599, ZNF527, TAB1, ZNF248, APLF, BTN3A1, SLC46A1, C2orf68, ZNF225, LYSMD1, ZMYM6, ZFP90, C12orf76, OMA1,
THAP9, NPHP1, CDPF1, TRMT10B, RBM48, THAP6, JRKL, RIC8B, SLC35E2B, NEK9, NICN1, CEP63, YAE1, ZNF630, ZNF788P, RBM12B, ZNF181, ZNF879, ZFHX2, ZFP28, FAM149B1, KLHL33, IGIP, SMIM8, APOBEC3D,
RAD54B, TLR5, UTP6, METTL4, ABCC5, ELP2, TMEM234, ZNF572, TBPL1, ZNF135, CCDC90B, BBS9, NBPF1, MED7, KRABD4, THYN1, DMAP1, ZNF184, OGG1, ZNF19, FAM228B, OSGEPL1, SLC38A6, KBTBD3, ZBED11,
NAPEPLD, ZNF280D, ZNF546, POLI, ZNF404, GPRASP3, ZFP69, HEMK2, ECHDC2, ZNF558, CZIB, TMOD2, ZNF594, PPOX, GCFC2, PAAF1, LTA4H, RAD52, ZNF182, ZFP62, COPS7B, TTC5, ZNF569, ZNF519, INTS4,
PIP4K2B, BLOC1S5, ZNF781, SPAG8, ZNF18, KLC4, ZCCHC9, CDK20, BBS4, ABHD1, RAD51C, TAMM41, MTHFSD, ZNF415, IFTAP, S100PBP, ACBD4, ATG4C, ZNF790, ZNF382, GET1, CNPY4, DNMT3A, BTN3A2, ZFP82,
ZNF511, ZNF211, TIA1, ARMCX2, ZNF17, SNHG28, TBC1D19, TTC31, GALM, SSBP2, ZNF835, SPIN2B, FAM161B, LRRC37A3, PACS2, ZNF607, RWDD3, FRS3, KLHL9, ZNF862, ZC4H2, GPRASP2, NPRL2, ZNF174, ZNF780B,
ZNF175, ZNF491, MTNAP1, SETD4, PRIMPOL, ZNF320, SPATA7, ERI2, TTC14, TRIM45, CBY1, FPGT, ZNF691, TMEM260, ZNF585A, RNASEL, GNB3, PGBD1, TMEM25, ZKSCAN7, INO80E, COMMD3, ZNF517, NDUFAF7, ATPSCKMT,
HSDL1, TRIM68, BRD8, MTIF3, ZNF638, TMEM218, CAPRIN2, POGZ, EFCAB7, TCEANC, SEMA4F, FAM227B, SANBR, MEOX2, SUPT3H, THAP2, MITD1, IFT46, EIF2D, ERCC6, SWT1, DFFB, FANCL, IFT38, CETN3,
CEP78, ARMCX1, SNAPC3, ZKSCAN3, IFFO1, BTN2A1, DISP1, ZFP14, RRP8, ERCC3, C2orf42, PSIP1, CRYZL1, BET1, TCEAL8, FAM217B, THEM4, ZNF559, ZNF512, TIGD7, ZNF549, PTGR3, SUPT20H, RNASEH2C, ZNF391,
ORC4, FAM111A, ZNF30, MORN4, C11orf68, TARS3, ZNF775, EPC1, ZBED8, CIBAR1

Transcription factor: ZSCAN26 (zinc finger and SCAN domain containing 26)
